Gene list: leo1
Organism: Homo sapiens
Source: Harmonizome dataset GeneRIF Biological Term Annotations
Set type: biological term
Association: gene-biological term associations from literature-supported statements describing functions of genes
Measurement: association by literature curation
Leo1, Paf1/RNA polymerase II complex component, homolog (S. cerevisiae). LEO1, parafibromin (CDC73; MIM 607393), CTR9 (MIM 609366), and PAF1 (MIM 610506) form the PAF protein complex that associates with the RNA polymerase II subunit POLR2A (MIM 180660) and with a histone methyltransferase complex (Rozenblatt-Rosen et al., 2005 [PubMed 15632063]).[supplied by OMIM, Mar 2008] (NCBI Entrez Gene Database, 123169)

Genes (4):
CDC73 LEO1 PTP4A3 SLC12A1
